PARP12 (Homo sapiens): relations recorded in curated interaction databases

PARP12 interacts with ADARB2 (HPRD) [PMID 17000644]; ALDH18A1 (HPRD) [PMID 17000644]; API5 (BioGRID) [PMID 27684187]; AR (BioGRID) [PMID 32814769]; ARID5B (HPRD) [PMID 17000644]; BCKDK (HPRD) [PMID 17000644]; BCL6 (IntAct/BioGRID) [PMID 16147992]; BHLHA15 (IntAct/BioGRID) [PMID 28514442, 33961781]; BLK (BioGRID) [PMID 33961781]; BMI1 (BioGRID) [PMID 34316702]; CBX2 (IntAct/BioGRID) [PMID 21282530]; CBX4 (BioGRID) [PMID 21282530]; CENPV (HPRD) [PMID 17000644]; CGAS (BioGRID) [PMID 30471916]; CHD2 (HPRD) [PMID 17000644]; CUL4B (BioGRID) [PMID 30945288]; DAZL (BioGRID) [PMID 29395067]; DCAF4 (BioGRID) [PMID 37689310]; ELAVL1 (BioGRID) [PMID 19322201]; ENG (IntAct/BioGRID) [PMID 31540324]; FAM120C (HPRD) [PMID 17000644]; FUBP3 (BioGRID) [PMID 29395067]; GCLM (IntAct/BioGRID) [PMID 28514442, 33961781]; GNB2 (IntAct/BioGRID) [PMID 30833792]; IGF2BP1 (BioGRID) [PMID 29395067].
PARP12 interacts with IGF2BP2 (BioGRID) [PMID 29395067]; INO80B (HPRD) [PMID 17000644]; INS (BioGRID) [PMID 32457219]; LSM14A (BioGRID) [PMID 29395067]; MALAT1 (BioGRID) [PMID 28973437]; MEX3B (BioGRID) [PMID 29395067]; MKRN2 (IntAct/BioGRID) [PMID 28514442, 29395067, 33961781]; MLH1 (IntAct/BioGRID) [PMID 20706999]; MOV10 (BioGRID) [PMID 29395067]; MYC (BioGRID) [PMID 29467282]; NAA40 (BioGRID) [PMID 33916271]; NUDCD1 (IntAct) [PMID 29021621]; OGT (HPRD) [PMID 17000644]; PDXK (IntAct/BioGRID) [PMID 30833792]; PPP1R10 (HPRD) [PMID 17000644]; PUM1 (BioGRID) [PMID 29395067]; RAF1 (BioGRID) [PMID 36244648]; RBAK (HPRD) [PMID 17000644]; RBMS1 (BioGRID) [PMID 29395067]; RNF114 (IntAct/BioGRID) [PMID 28514442, 33961781]; RNF166 (IntAct/BioGRID) [PMID 28514442, 33961781]; RNF2 (BioGRID) [PMID 24457600]; RPA1 (BioGRID) [PMID 24332808]; RPA2 (BioGRID) [PMID 24332808]; RPA3 (BioGRID) [PMID 24332808].
PARP12 interacts with RREB1 (HPRD) [PMID 17000644]; RSBN1 (HPRD) [PMID 17000644]; SIRT5 (BioGRID) [PMID 33961781]; SPTBN1 (HPRD) [PMID 17000644]; SUMO1 (IntAct/HPRD) [PMID 17000644]; TLR6 (HPRD) [PMID 17000644]; TRIM25 (BioGRID) [PMID 29117863]; TRIM67 (BioGRID) [PMID 36215168]; WDR33 (HPRD) [PMID 17000644]; XPO1 (BioGRID) [PMID 26673895]; ZC3H7A (BioGRID) [PMID 29395067]; ZMYND11 (HPRD) [PMID 17000644]; ZNF174 (HPRD) [PMID 17000644]; ZNF317 (HPRD) [PMID 17000644]; ZNF592 (HPRD) [PMID 17000644]; ZNF687 (HPRD) [PMID 17000644]; ZNF768 (HPRD) [PMID 17000644]; ZSCAN12 (HPRD) [PMID 17000644].